Organism: Homo sapiens
Source: DISEASES (Jensen lab), knowledge channel; confidence from 1 to 5

Genes annotated directly: confidence 5, MedlinePlus (10):
CHMP1A, TSEN34, SEPSECS, TSEN2, TSEN54, CLP1, RARS2, AMPD2, EXOSC3, VRK1

Term: pontocerebellar hypoplasia
A neurodegenerative disease that is characterized by underdevelopment of the pons and cerebellum.
Identifier: DOID:0060264
Synonyms: congenital pontocerebellar hypoplasia; PCH; PONTONEOCEREBELLAR HYPOPLASIA
Parent terms: is a neurodegenerative disease; is a cerebellar disease
